# genital neoplasm

Organism: Homo sapiens
Source: Harmonizome dataset GWASdb SNP-Phenotype Associations
Set type: phenotype
Association: gene-phenotype associations by manual GWAS curation
Measurement: genetic association by data aggregation from genome-wide association and other genetic association studies

A tumor (abnormal growth of tissue) of the genital system. (Human Phenotype Ontology, HP_0010787)

Genes (467):
KITLG, DMRT1, TIPARP, BAK1, CLPTM1L, ATF7IP, HNF1B, TERT, BABAM1, MAD1L1, HAGLR, BRIP1, LINC00336, INTS2, ITPR3, TNRC6B, BET1L, BNC2, RFWD3, CACNA2D3, CDH13, PTPRD, NSF, SGCD, CENPE,
PLEKHM1, SKAP1, CACNA1C, CHMP4C, MCM3AP, SNTG1, MAGI1, NRG3, SRGAP1, PPM1E, MED13, DAB1, HPGDS, MLLT10, UCK2, PITX1, SLC25A44, ITGA4, PRDM14, CTIF, ANKLE1, GRIK1, FGD5, DCT, TEX14,
NBAS, CLINT1, SLX4, FHIT, PDE3A, PCDH11X, IFNLR1, PDE11A, ROBO1, NRG1, ADD2, EYS, AKAP9, LOC643623, CFTR, PIEZO2, ZNF607, CDK14, SHISA9, ADGRL2, PCDH9, LPP, RARS1, CALCR, LIPG,
MALRD1, SLC51A, USP10, APBA2, LILRB4, ARHGAP35, CLPB, KAT2B, DTNB, ZFAND4, LINC00189, CNTNAP2, ADAM12, PDE1A, LINGO2, DCC, SMAD6, AKAP13, ABCC1, ZC3HAV1, APP, TRAPPC9, PTPRJ, CPS1, KLHL32,
FARP1, OGFRL1, FRMD8, TRMT2A, IL7R, CPED1, TTC23, GALNT10, HSP90AA6P, PCSK6, PALS1, IQSEC3, ITPR2, FRMD5, LOC339975, SPINT1, METTL2A, SUPT3H, CHN2, GPR149, BSG, DERA, MAN1B1, GALNT1, SHLD1,
MAP2, MDGA2, EGFR, SPMIP2, RYR2, AIG1, ARFGEF1, SLC26A3, NEDD4L, LOC146513, SHROOM3, MCTP1, ZMYND15, CADM1, PLK3, TTYH1, RNF144B, DNAH6, CASZ1, LOC100507195, ITPR1, GARIN2, BTNL2, CDK8, UBASH3B,
ABCC6, ALKBH6, NRXN3, ERBB4, CHD9, PXDNL, CHST11, ELMO1, ZNF385D, ANKFN1, CYP2C8, BMPR1B, ADAMTSL3, TPK1, SMAD3, DOCK1, MAP4K4, USH2A, CLIP3, SUSD5, SLC6A3, COL25A1, PRICKLE1, NOL8, KIAA1671,
CELSR1, USP45, CAPSL, PAX2, DSE, P3H2, SCARB1, SLX9, CSMD1, TOGARAM1, ALPK3, KCNJ3, AOX2P, SDHAF3, DEUP1, FGF12, RPS6KA2, GRIN2B, LPA, LHPP, PTPRO, PAQR5, VIT, GPA33, RHD,
CLCN6, ITGAM, ADARB2, KCNIP1, AIFM2, SECTM1, SP100, TMEM248, ZBTB7C, MYLK, SCFD2, ZNF652, CENPP, ZNF407, EIF2B3, GTSF1, RNF168, KCNQ1, FMN2, RNLS, CNBD1, FAM13A, LINC00540, ARMC8, SOX5,
FRMD4A, MEMO1, DCLK1, AGBL1, DPH6, RBFOX1, SPAG16, ADGRA3, CLSTN2, EIF2S1, TAFA5, PELI2, FOXP1, MRPL23, CCSER1, CAMTA1, PRLR, CFAP43, ARHGEF10, NEGR1, DENND4B, PTPRS, PTPRK, PTCH2, SRD5A3,
NGEF, FBLN1, ASS1, COL13A1, ESRRG, LDB2, EIF3E, SEZ6L, C6orf89, TFEC, TMEM87A, TSPAN15, PPA2, BRD1, PTPRM, HDAC4, TNIK, NMRAL2P, MICAL3, SLC8A1, TBC1D22A, MTUS2, AP1S3, CLASP2, ARHGEF3,
DOP1A, MACROD1, KIF13B, MLPH, KIAA1217, PRR16, LIMCH1, GBA3, DLG2, PRKN, GNAI1, NUDT3, PITPNM3, OSBPL5, RERG, GATAD2B, MIS18BP1, ZFPM2, FGFR2, DOCK5, ECM2, RGS7, SLC39A1, PLPP3, CDH23,
LRP1, LNX1, DGKI, TMEM222, CEP128, LOC339862, CADM2, SERPINB11, UMODL1, SORCS1, AKNAD1, HS3ST4, GARIN1B, PCDH15, ABCC11, SCHIP1, NAV2, DSCAML1, PRKCB, WDR72, PRKG1, PKHD1, DMPK, GABRB1, AADACL3,
PLD5, ANKS1B, WHRN, MRPL47, ARID1A, LAMA2, LUZP2, LOC728755, ASTN2, IQCJ, UBE2W, ATP6V1E1, KCNB1, ASPA, GLIS3, NTM, ELOVL6, SBF2, TMEM132D, SMAD7, INSC, ST8SIA6, SEMA5A, LOXHD1, MARCHF1,
SLC24A3, MTHFR, TMEM183A, SPIDR, SLIT3, MROH2A, SCLT1, RAI1, SEZ6, CDH4, GALNT13, LOC100287010, MYO3B, GRM7, MTUS1, ERN2, ADGRB3, LINC00687, FAT4, RANBP1, SASH1, RAD21, ONECUT2, KIF16B, CLIC5,
PADI3, LINC01621, SEMA3E, TOX, NUP160, TRMT9B, KMO, CNTN5, CCDC174, CSPP1, MAN2B2, SCN3A, CLOCK, MACROD2, GALNTL6, LRP5L, SPTBN1, NKAIN3, ARHGAP15, TMEM165, PARD3B, CD38, RELN, ENTREP2, THADA,
FAM111B, ERC2, SAMD3, FGF6, DCAF4, LYN, LINC00578, SCUBE1, ITGB2, CFAP61, OSBPL1A, ABCC5, MICOS10-NBL1, PELP1, IRAK3, SNAP25, SLC9A9, SNCA, ATXN1, CFAP299, SLIT1, FAM163A, NXPH1, PDZRN3, SGK1,
FRMD6, NDFIP1, XRN1, BBS12, GSTO1, ROBO2, PDCL2, CHD2, APAF1, IKBIP, TMPRSS4, ABCA8, ZFYVE1, SH2D7, SLC2A5, CETN4P, TCF3, CPM, CACHD1, PCSK2, NBEA, SPPL2A, RBFOX3, VWDE, CDYL2,
PALLD, KCTD16, FOXN3, CDHR3, IFNAR2, RGS5, FYN, CTNND2, TTC12, HEATR1, RIC1, LINC01630, GAS2, CACNG2, PEX1, GLRA3, MAPK4

Link: http://jjwanglab.org/gwasdb/gwasdb2/gwasdb2/go_trait/HP:0010787
